# CTCF_bronchial epithelial cell_hg19_2

Organism: Homo sapiens
Source: Harmonizome dataset ENCODE Transcription Factor Binding Site Profiles
Set type: transcription factor binding site profile
Association: gene-transcription factor binding site profile associations by binding of transcription factor near transcription start site of gene in cell line
Measurement: transcription factor DNA-binding by ChIP-seq

Genes (2163):
BAD, ANXA2R, ACCS, CCNI, ARSK, DDIAS, BCL2L10, DEFB121, C18orf54, BCL2L11, CDCA4, DEAF1, ACTR3, CDKN2B-AS1, C1QB, BOLL, AEBP2, MAIP1, BBS2, CYP26C1, LTAP1, CDC42EP2, ANKRD40, BRIX1, ASTL,
ADCK5, APOBEC3C, DCUN1D4, ANAPC1, ACBD4, CCDC102A, CXCR1, CRIM1, CNST, ATP12A, ACAD11, COL1A1, CD82, C4orf36, CEP135, COPS7B, CEP55, LINC02875, CASKIN2, ATOH7, C12orf43, CRTC2, ATL2, COMMD2, DRC2,
AVPR1A, BTBD18, CENPU, SPOUT1, ACSL5, CIRSR, CNOT11, BRCA1, MICOS13, CLDN6, ADAMTSL4, DECR2, ARHGAP19-SLIT1, HOATZ, CNTNAP1, ASB8, ANKRD18A, COL16A1, AGT, CSRP1, CRCT1, AP5M1, BSCL2, DAZAP2, RAB5IF,
COCH, CTPS1, CDIN1, CTXN1, ALDH5A1, AZIN1, ASB9P1, AKAP8L, CCT3, ADAMTS5, BDNF-AS, AGRN, C1RL-AS1, ATF5, CR1L, CDCA7L, CDC34, CCT7, CDC42BPA, CPSF3, CLIP1, CCDC38, B3GLCT, CFAP20, ARL3,
CCDC73, ASB7, ACADVL, C17orf58, CLOCK, CCDC117, ATXN3, TEX55, CRYBA1, BDKRB2, COPRS, CCDC107, COX20, APOM, CNKSR1, ATP9B, CTSO, CT62, AURKAIP1, BHLHE40, CEP350, ARHGEF40, ANK3, AQR, CCDC34,
APOD, C1QL4, CCBE1, ATG4C, CLDN1, SLF1, ANG, ADAT2, ADGRG1, ANKRD50, ATF2, INTS15, ARHGAP22, C1orf35, BAZ1A, CAPN10, CALM2, B3GNT2, CXCL1, CTSD, CDK17, DCLK3, CACHD1, CASD1, AMER3,
CCNI2, CBLN1, AMFR, CLDN12, AKR1B15, DGKA, ANKRD54, ACTN4, CCDC87, CCL27, DHRS4L1, BTBD6, DBF4, CD47, CD22, CASP3, ATN1, ANKRD52, ABCE1, CEBPD, ATAD3A, CDADC1, CYP11A1, CNNM2, BBIP1,
CDH2, CCDC144A, CCDC66, C22orf46P, ATP8B5P, ACOT7, AHCY, CCDC24, APBA3, CEP57L1, ABHD4, BRPF3, CCT2, CDH1, APOL5, ARHGAP23, ANKRD28, COQ2, DMAC2, PRXL2C, ADGRG6, CLTCL1, ACTA2, CALB2, AP3M1,
CDC7, ADAMTSL2, DACT3, DCTD, CHD3, COASY, BLOC1S3, CALM1, C9orf40, ASNS, C15orf40, ASB13, AK3, CCN2, COX7A2L, ABHD1, AIP, ASF1B, NCBP3, ARRB2, CNTFR, CETN4P, C19orf73, ANKLE1, MRNIP,
CCDC175, DGCR6L, CLMB, CCSAP, CKS1B, ADAT1, ARMC8, CASP6, CERS5, AP2M1, ARHGDIA, SGF29, CAD, AFAP1L2, ARHGEF16, AHI1, CAMK1D, DDOST, CACNA2D3, ATP5MC3, B3GALNT2, KCNJ5-AS1, CYTL1, CA11, CCP110,
ATG101, CMPK1, CFLAR, C19orf25, COA3, CHP1, ARRB1, CUX2, CRADD, ANKRD45, YWHAH-AS1, CCDC110, APAF1, AP2A2, ACOX2, DDX18, AMIGO2, AGMAT, AMACR, BHMT, BRWD1, CDIPT, C12orf57, BLOC1S2, CD2BP2,
CIZ1, C20orf96, ABR, ADAMTS7, CLCN5, CCDC25, DENND3, ANKS6, ANXA3, BFAR, C1orf220, AQP11, CXCL17, COIL, CHUK, UQCC6, C12orf42, DAD1, ATG12, CITED4, ARID2, CDS1, CXCL12, CTSL, ADNP,
CCDC8, AOX1, AMIGO3, CSE1L, C1orf21, BRAP, CNNM3, ADCK1, ANKFY1, CSMD3, CYP1A1, ACTG1, CYB5A, ATP10D, ATP5MC2, PCOTH, BANP, ARPP19, ADSL, C11orf52, BTN2A1, ANKS1A, ACTRT3, CASK, ARAP1,
AHCTF1, CIMIP5, ALDH1L2, ANKRD9, DDX19B, BAK1, CDH15, ACOX3, ARHGEF2, AGBL2, CD2AP, A4GALT, CRLF3, BMPR1B, ATP6V1G2, DEPP1, CYP1B1, CCZ1, DCUN1D3, DARS1, BAMBI, CDK5, CIROZ, FIMP1, ALG10B,
CHCHD7, COX14, CPEB4, TLE5, CLU, CDCA5, ATG4A, ADAMTS1, CHMP6, FAM241B, CASC15, C2CD4B, CYP2U1, QTGAL, BCR, DHRS4, ALG9, CFDP1, APP, DCC, DGKD, AP3B1, CCDC59, BCDIN3D, AP4B1,
BYSL, CRACR2A, ABHD8, CHRNA5, CEP70, CDHR1, AGAP11, CD9, ASCL2, ARSJ, CDC42EP1, CASP10, DDX41, CC2D1B, CSTA, CMKLR1, ASIC1, POPDC1-AS1, STMP1, CA13, ADAMTS9-AS2, CCDC39, B4GALNT1, C1orf122, BIRC3,
CCL20, CREBBP, ARFIP1, CDT1, ABI1, CCNC, ARF5, AKR7A2, RIGI, ACOT2, COX11, C11orf24, ANKK1, CHEK2, CLDN9, BRF2, ATP5F1D, CES3, ALKBH6, COMTD1, CALCOCO2, AGPAT5, ATG5, AGAP2, C1orf56,
ACTL8, TMEM250, ASAH1, CHKB-CPT1B, CRIPT, CBX1, ARIH2OS, ALS2, CTIF, MOSMO, CYC1, CA2, CAV1, INTS6L, AGTPBP1, AIPL1, DNAI7, BPI, BIRC2, BTN2A3P, ALKBH5, ATP7A, COL6A4P1, COG6, ANKRD16,
DCTN1, AHCYL1, COPS4, CDKN1C, CYB5D2, CARS2, CADM2, GPAT4, CC2D2B, MEIOC, AFG3L2, C8orf48, CHGB, CYP7B1, COBL, CCDC137, CPEB2, C19orf12, CNOT8, CAMTA1, BEAN1, ACTR1B, ANKRD20A5P, CIART, BDH2,
CEBPG, COL22A1, SELENOH, ANXA5, AMDHD1, CXCR5, CAP1, CHRNB4, C9orf85, CFAP157, ACSL1, BBOX1, C11ORF48, AHSA1, ABHD14B, VPS50, CMTR1, CDC25B, ACKR3, C2orf66, BDNF, SPMIP4, ANAPC4, CYP3A7, CREB1,
ATIC, ATG16L2, ACER3, ACTB, CPNE4, C4orf46, APBA1, C1R, LINC02210, DARS2, AANAT, CFAP20DC, AFAP1, C16orf86, BLOC1S5, BAG1, CADPS, COQ6, C11orf58, CCNT1, CTTNBP2NL, CYB5D1, ALG5, C2CD4D, CTNNB1,
ALK, BMPR1A, CACNA1D, CRYBA2, APOB, CMTM4, CENPS, CSRNP3, CCNA2, ACBD7, KNL1, BPGM, ACTL6A, CNOT4, CLSPN, C1QBP, CACNB3, CEP95, APBA2, CATIP, DAPK2, AGBL5, CBR4, MACIR, ABCC10,
ADPRS, CAPN7, ADISSP, CCNYL1, CHD1L, CYB5R1, HDHD5, C18ORF21, ARHGAP19, CLYBL, CHRNB1, CDC14B, ABCB10, DCTPP1, CELSR1, ADRB2, CLK4, BRWD3, CDR2, BTF3, ACBD5, BMP6, ATP6V1B2, ANKRD13D, ARHGAP5-AS1,
CCDC80, CNPPD1, CCNL1, CSNK1G1, DCLRE1A, ACVR1, ARV1, ARAP2, RUSF1, ATL1, S1PR3, C10orf120, CAMKK1, CCDC47, BRD7, CD58, CEP162, CDKN2A-AS1, ACVR1B, COA7, CBX3P2, BCL2L1, ARK2N, ADAMTSL5, DCTN6,
ALOX12P2, APOE, AKR7A2P1, AP1S2, ABHD17C, C8G, AP1AR, CSDE1, CNEP1R1, CLEC11A, ACTR1A, CAPG, AP5S1, CDK3, CXXC1, ACSM1, DCP1B, WHRN, AP3S1, ADAM12, COLCA1, ARHGAP5, AVIL, CCNDBP1, C7orf57,
CDK6, CHKA, CSNK1G2, C17orf100, POPDC1, AUP1, ACSF2, ARPC4, CXCR4, CXCL2, BAG2, CBLC, CALR3, CTDP1, CRNDE, ANGPTL5, HPF1, CDAN1, BARX2, DCAF6, CHCHD6, CLCF1, ABTB2, CIB1, ANKRD20A11P,
CCDC144NL, CSRP2, AIFM2, CTR9, CHCHD2, ARMC10, MTNAP1, DAGLA, ATRIP, ANO9, AUNIP, BCAT2, CPD, ABCA15P, DCAF17, CTDSP1, CCDC178, CYP2A6, BCS1L, CHMP2A, CBLN2, CSTF3, ADHFE1, AVPI1, ARHGAP42,
PIERCE1, C15orf61, VSIR, CADPS2, CDH24, COL21A1, BPIFA2, ATF4, PJVK, CATSPERT, CDC37, CREB5, CEL, COL18A1, ADK, CST9, ACOT1, PRMT2IP, FYB2, ALDH9A1, DEMA1, CEBPA, AADAC, CES4A, CEP126,
CITED2, BBS12, ABCB7, AAAS, CORIN, C9orf43, BNIP3, CAND1, AAA1, BMP2K, ASGR1, ANKRD30BL, HAPSTR1, CAMK2D, BET1L, COX8A, DENND1B, CDKN1B, CLDN25, CHAMP1, AGBL1, BIK, HDHD5-AS1, ANO8, CCDC148,
ADAMTS15, ALDH1L1, ASF1A, DHRS12, CWH43, CHD2, CXCL3, CYP4V2, ARL4A, COL27A1, ARID4A, ATG7, ARID3B, ATF7, CHN1, B4GALT4, CFAP119, CLSTN2, COL13A1, ARL15, ABCC4, CD300LG, ARIH2, CLDN23, ATF1,
CCDC40, BAHD1, CNTNAP5, ATP8B2, CMTM2, COL5A2, DCST2, CGNL1, CA14, ADM5, ANXA11, CHST15, ANKIB1, CD209, ARHGAP21, APCDD1, ABHD14A-ACY1, DDX51, ALPK3, CD55, CFD, CAPZA2, AHNAK, CRTC3, CAPS2,
CEMP1, ATP6V0E1, COA5, CSNK2A2, ALCAM, SPRING1, AUH, AXIN2, CDKN2A, DHRS1, CCDC6, DAAM2, CYREN, ALKBH2, CXorf66, CMSS1, CCND1, CBX2, AP3M2, ABHD15, ALG10, APLF, DCLK2, ALDH1B1, CERS1,
CREB3L4, DHODH, ADIRF, DHFR, B3GALT4, ADAMTS19, ARSG, CCDC184, DEF6, ATP6V1H, ALMS1, MYG1, ABHD12, DHX29, C19orf44, CFAP46, ADRA2A, CDH6, DHRS7, CEMIP, DAPK3, BCAP31, AZGP1P1, CCDC124, ANKRD26,
CREBZF, CDH9, ALG1, CNOT6L, CHAF1A, AKAP9, CTF1, CLUHP3, ACYP1, CYP2R1, ATXN1, BICD2, AKAP5, ABHD11, CDKN2C, ATP13A2, CALCB, BTD, ARMC7, ACOT4, CFAP418, AP2A1, ARL6IP6, C1GALT1C1, ADPRM,
RMC1, AHCYL2, AATF, DESI1, CD59, ABCB6, AKT1, C8orf58, ANKRD36, CREB3L2, BCL6B, DDX55, ANKRD63, CYTH1, CCDC150, CRELD1, CFAP68, LIAT1, DCST1, BRMS1, ARAF, CCDC92, CKS2, CHD7, DDX27,
DDX52, ARC, CLTA, AGO1, ADORA1, BAZ2A, DCAF11, ATG16L1, ARFRP1, ANP32B, ARVCF, BRPF1, DDX3X, FAM174C, DCAF12, C1QTNF1, BTBD17, AFMID, ANKRD17, ARRDC1-AS1, CBX6, AKIP1, AAMP, ATMIN, INAVA,
CCDC83, BCRP2, C1GALT1, AVPR1B, CELF1, BEND6, YJU2, DFFB, CCDC18, ALG12, AARS2, ATP2C2, ACAD8, ALG1L1P, FAM194C, ANO6, SAXO5, CNTROB, ARG2, AMPD3, BTN2A2, ALG3, DHCR7, STUM, BOD1,
CD164, APOBEC3B, CCDC85C, ARMCX5-GPRASP2, MIR646HG, BDKRB1, CYP46A1, COL8A2, ATRNL1, ARMC5, DEPTOR, ADM, CAST, CCNG1, C6orf132, BRAT1, COG1, CENPH, DEPDC4, DMAC2L, CTBP2, CORO7, ODR4, BTG4, ADGRG3,
AMER1, CACFD1, CPAP, COL23A1, DDX49, BIRC7, CEP76, CTCFL, CACNG2, BTBD7, CCDC127, ALDOC, ALG8, CHST2, CSTB, ADAMTS3, APOO, ACAP3, BOLA3-DT, CHCHD10, ABCA1, AMN1, ALDH1A2, CAMKK2, ATP6V0E2,
ATL3, ADIPOR1, ARHGAP32, CHRM1, DDAH1, ADAM11, CNPY2, CCT8, CHCHD4, ASAP3, GRK2, DCTN2, CENPBD1P, CPSF1, CBX8, CD300LB, COX6C, BTG1, ARHGAP12, CUL1, ANKRD42, ATXN7L1, CLN3, ANTXR1, CD320,
ATP1B1, C21orf58, APOA1, CNIH1, BTBD3, ACOX1, B4GALT3, DHDH, CGB1, MIX23, CDX1, CNNM4, B3GNT9, CACYBP, CCT6B, ADAP1, CDKN2D, CEACAM6, CCNH, ANKRD37, ATAD2, ARL8B, BCAS4, DEK, BCL2L14,
CD160, CTTNBP2, CNIH4, CRY1, ATP5F1B, CREG2, BAIAP2, DHX34, CD63, BCL11A, AASDHPPT, CNR1, ADA, ASCC3, ARHGAP40, CTNNBIP1, CERK, ADAM28, ADPGK, ARHGAP29, ACP2, CAGE1, ANKRD20A2P, ANKRD44, CASP7,
DDX46, AEN, ASCC2, CHDH, CCDC90B, ANGPTL2, C3orf52, C5orf22, CREM, ARIH1, CATSPER2P1, CHCHD5, B3GNT7, C8orf34, DGAT1, AKR1C2, C11orf71, CSAD, ZNF22-AS1, CHRM4, CPLANE1, ABCC1, CYTH4, CBLN3, CRABP2,
DEDD2, BTG2, CCR5, C2CD2, CFAP77, SLIRP-OT1, CEP152, DHTKD1, AADAT, ARMCX6, CHMP4C, CHST13, VPS35L, DCLRE1C, COPS8, CD24, ANKRD10, DCXR, ARL6IP4, ANKRD20A8P, CTNND1, CBX3, CEP78, ASB6, ARMH1,
CPNE3, AAMDC, COL7A1, C6orf120, DHRS4-AS1, ATAD3B, CARINH, BECN1, ANKRD19P, DBP, CRISPLD1, ABCA3, ALDH6A1, BDP1, CARM1, ANGPT1, ARPC3, DACT1, CFAP299, ATP5PF, AKIRIN1, ATP13A1, ATP6V1C1, BAG3, C1orf50,
CDC42SE1, DDB1, BMF, FMC1, CNDP2, CDC16, CNPY1, CXorf38, CORO2A, DAPK1, CATSPER4, CRIP1, ARHGAP26, CLASP2, AJAP1, ADCY4, ANKRD20A3P, B3GALNT1, CCDC14, ANP32E, C1orf52, COBLL1, CSPP1, ANXA7, ARL2,
ALG11, AKT2, CSHL1, DEF8, ADSS1, DDX23, C1orf174, ALDH16A1, C9orf163, DDIT3, ARHGAP20, CFP, CFAP58, CCN1, COQ8B, CAPN9, ABCD2, BICD1, CLN5, ARL5C, IFTAP, UQCC4, CLPB, ADRA1B, BRI3BP,
CNPY3, CENPV, BATF3, C18orf32, COPZ1, ABCC3, CGRRF1, CCSER2, CDK14, CCDC85A, AQP10, BICDL2, COMT, BCAP29, DHPS, BZW1, ACP1, ANKRD49, ANAPC10, B3GNT8, C6orf89, CCDC163, ANKRD20A4P, COPE, CD38,
CIRBP-AS1, CD72, CENPC, AGBL3, DESI2, ADAMTSL3, APOLD1, CHRNA1, ADRB3, BID, CPEB1, COQ5, BASP1, CUTA, ATP6V0C, CHAC2, IRX2-DT, CLCN2, DHRS3, B9D1, ARID5B, C12orf71, AQP6, C10orf95, ATP7B,
CD6, CCDC149, CHKB, CRCP, ABCD4, COL14A1, ACVR2A, DCDC1, BOD1L1, CCNG2, ABHD17B, CFAP184, DENR, DDX20, AGPAT2, AAK1, CHFR, ALOXE3, CARD9, ABCD1, ABHD6, ALKBH8, ACKR1, CCNB2, COQ4,
ACAA1, ADIPOR2, ASCL4, C6orf52, CCDC174, CHRND, CETN3, ARID1A, COPS3, CACTIN, BLOC1S5-TXNDC5, BIN1, AKIRIN2, C15orf62, C5orf34, ARHGEF1, CCER1, CDC27, TMEM121B, CFAP61, CDR2L, C22orf31, COQ10B, CLTB, CRH,
C14orf132, COL5A1, ABCA2, C1RL, ARF3, ATF6, ABHD5, CCPG1, ADAMTS2, MIA2, CLK2, CD8A, POLR1G, TSPOAP1, CFAP276, CSRNP2, CC2D1A, CD276, DGKE, ACOT13, DDX1, CNTN4, CABCOCO1, CKB, ANO5,
ACO2, ATOH8, CEP192, CDKN2AIP, CFAP90, CRIP3, ARHGAP24, CDC42EP4, AIMP2, CREB3L1, CDK2AP1, ATXN2L, C2CD5, DCAF10, BUD31, AP1B1, CCNL2, AZI2, AP4E1, AGAP3, ATXN7L3, AP3B2, AGAP1, HDIP1, BGN,
DAB2, CDKL2, CADM1, BAX, CARD8, BEX5, C1orf115, DDIT4, ACSL3, ATG13, DENND1C, CBLL1, ADRA2C, CKAP2L, CAMTA2, ARPC4-TTLL3, DHRS13, CDHR2, APOL2, CNOT7, ARID1B, BANF1, ABCF2, DCBLD1, BMPER,
C1S, ATP1B3, CDKL4, C1QC, CCDC88C, ARPC1A, DAZAP1, MISO1, ARFGAP2, COX15, BEST4, CYB561A3, COTL1, ANKRD18B, CERCAM, CYTH3, ANXA2, ATP1A1, BACH2, CD14, APOBEC3F, ANKHD1, GOLM2, COQ7, BMERB1,
ANKLE2, CCL8, COL1A2, CHSY1, COPZ2, DEFB123, CHRNA7, ATP6AP1, CTHRC1, DEPDC1, ARL2-SNX15, ADCY6, CFAP161, VMA22, CGN, B3GALT6, CDKN2B, C1orf210, CHN2, CASC2, CCDC88B, BCAR3, ACRV1, APOA5, ARPC5L,
CDC42SE2, CHMP5, ADAMTS17, CMTM6, DGKH, DEXI, ANKRD6, CCDC144BP, C5orf24, BACE2, ANKHD1-EIF4EBP3, ACAT1, TRMO, B3GNT5, CYB5R4, C5orf63, DEFB132, BANK1, CLSTN1, CTC1, ARRDC3, BCAM, CAMLG, BNIP3L, ACTN3,
ATP5F1E, COX4I1, RBIS, ARHGEF39, CTNNA1, CLDN11, ANK2, C6orf141, TRIR, ATXN7L3B, CARNMT1, ALDH4A1, CCNJ, ADGRA3, CDS2, AKAP8, BBS9, CENPB, ADAMTS6, C7orf25, DRC12, ARL2BP, ADAM30, CLCN3, ALDH7A1,
CENPA, CAPN15, ANO3, ANXA2P2, BEND3, CDC37L1, ATP6V1C2, B4GALT7, CPNE7, ODAPH, BCO2, ARMH4, CCDC50, CDK20, CCDC144CP, APC, CHTOP, ADAM17, CPS1-IT1, CRY2, CDH4, CAMSAP3, COG5, CPZ, CKLF-CMTM1,
ADGRF3, BORCS6, ANAPC5, C4orf33, BRD9, ACE, CLEC16A, CASP2, CXCL5, COG2, ADAM9, AP5Z1, C9orf50, ASXL2, CUL7, CLIP4, CEP120, ATP5MG, DIPK2A, TMEM266, DDX6, ASNSD1, CDH11, CCT6A3P, MTRFR,
CORO7-PAM16, CDC40, C2orf42, APPL2, ASB3, ABCC5, ANAPC2, CFAP206, C12orf56, CHST12, DCTN4, ARSI, RRM2, CCS, DAAM1, CTPS2, CDH22, CLGN, DOCK8-AS1, AJM1, BCL2, ESS2, AHSG, CAB39L, CDX4,
GON7, CALCRL, CPEB3, FAM241A, B3GAT2, COX7B, CDCA3, AHSA2P, ARHGAP17, CHST7, CENPL, ALDH3B1, CUL4A, ATG2A, ABTB3, ADRA1D, CLDN7, CDK10, CMIP, DCUN1D5, ARSB, DBR1, ARL6, CSF3, BACC1,
ADAM19, CHRNE, AK9, CATSPERD, CDCA7, CFAP69, CHST11, ADRM1, AARS1, APRT, C11orf86, AP1S3, ARHGEF28, CENPS-CORT, BACE1, CYSTM1, CPED1, ABHD17A, DENND4B, ARMCX5, ACP3, CCDC71L, CIMIP2C, CBY3, CDK2AP2,
TRAPPC14, BBX, C8orf33, CDV3, ABLIM3, ANKRD39, CIRBP, ARF6, ADAMTS4, CCNT2, CIITA, CCZ1B, COMMD4, APMAP, CDC26, BMP2, AASDH, CFAP53, ACP6, COA8, B3GAT3, ANKRD65, NOCT, BLOC1S1-RDH5, CEBPZ,
C16orf95, DGCR6, CISH, ACY1, ARID5A, BMP1, DHX35, CUTC, BMPR2, CSTF2, DDX11, ADAM15, APLN, BCORP1, CRB2, AGPS, CRYBG1, AP1M1, ALDH2, CDK13, BRD1, CAPN1, BRWD1-AS1, AKR1B1, ANKAR,
CSGALNACT2, CENPO, BCL2L13, CPE, REX1BD, AJUBA, ZFTA, ARMC9, ANGPTL4, CFLAR-AS1, CCNK, ADORA2B, CYP51A1, CXADR, ABHD18, ANKRD31, C22orf23, C1QL1, KYAT1, AGTRAP, CDIP1, ATP6V1D, CNTD1, COQ8A, BKGD,
BLCAP, CREB3, BRD4, BRD8, DDX47, BLOC1S6, CDK11B, CACNA1S, ACVR1C, DCAF5, ATP2B4, XTBD1, TMEM267, ACHE, BLVRB, AFTPH, DBNDD1, CNTNAP4, ARHGEF3, AMOTL1, CDC42BPG, ATP9A, C2CD3, DAB1, COG3,
ANKRD53, CCR10, BCL2L12, BTBD1, BCLAF1, CCDC63, CFAP95, CFL1, MIR1915HG, ARID4B, LINC02908, SNHG28, C10orf90, CDH13, DDX50, BUB3, CRYBB2P1, BZW2, BMS1, CLTC, DAGLB, ACTR3C, ALKBH3, AGA, ANKRD36B,
ARHGEF18, ADGRB2, AP1G2, CRMA, CDK18, ADCK2, AFP, CYP39A1, ATP8B3, COL26A1, CBR1, ASS1, CYP27B1, C8orf76, CABLES2, ATP11A, DDX5, ACYP2, METTL26, SNHG32, HROB, CHMP4A, KICS2, CD83, ANKRD18DP,
ARHGAP27, ATP6V1A, CRKL, CHAC1, CEBPB, CCDC171, APBB1, AXDND1, BAG5, ANKRD36BP2, CNKSR3, EOLA2, ATP6V1G1, AGFG1, DNAAF9, CDCA8, DET1, ABCA17P, MAPDA, CRYZ, BIVM, ANGEL1, CENATAC, CPT2, ACER2,
CACNA1C, CLIC6, AP1G1, ADAMTS16, CKLF, AIG1, DCAF13, COQ10A, AFG3L1P, CTDSPL2, COPS5, CPNE5, BAP1, BTBD10, CELF3, CENPF, CAPN13, C2CD4A, ATP6V0B, CFAP210, CEACAM8, CCL1, CASP9, COLGALT1, BCL7C,
CRELD2, CCDC121, C3orf18, CWF19L2, CIB2, CD46, ACAP2, CDCP1, ABCB9, ARHGEF17, FAAP100, BICDL1, CTCF, CELF5, ARSA, COX6A1, CCNE2, COL9A2, DAP3, CDC20B, BHLHE41, ANKRD2, C11orf87, ALKBH4, AKAP1,
CDC73, ACOT11, COMMD8, ACTL10, BABAM2, COL19A1, ATP6V0D1, CGB7, C3orf36, BICDL3P, COX16, CEP85, CDK8, ATPAF2, CYB561, CAV2, CDNF, ASH1L, CFAP73, BOLA3, ANKRD11, C12orf60, BTC, ARHGAP4, CMTR2,
CFAP97, ANKMY2, ANKH, ARPC5, CTSA, EPCIP-AS1, ANXA4, AFF1, CACNB4, BCKDHA, DCLRE1B, DDX42, ADAMTS8, C17orf75, ARL4C, CNPY4, BLM, D2HGDH, CYB561D1, MAB21L4, CCNP, API5, ALG6, CAPNS1, ATAD2B,
ALPL, MTRES1, CEP104, ADAM32, CLN8, CDH3, COA1, CACNA2D1, CLINT1, CALU, ANKRD13C, DDX31, ATP6V0A1, CORO2B, CPT1C, ODAD3, RTL10, ADCY1, CDYL2, LINC03040, C5orf15, CDPF1, CDK5RAP1, TEDC1, CUL5,
CSK, CRTAP, DENND2C, COL11A1, ZFTRAF1, CAPN5, BHLHA9, CMTM7, C3orf80, CDON, COPA, EPOP, CIAO1, CCDC97, CEP57, BPTF, PALM2AKAP2, DDHD1, CDRT15P3, CAAP1, CDK5R1, CTSH, CASKIN1, CYP20A1, CDKN3,
CFAP410, AP1S1, CPNE2, CCDC142, CSNK1A1, ADAMTS9, CMTM3, CRYM, DDX10, SOFU1, CDC14A, CISD3, CHD9, CAMK4, CYS1, CAPRIN2, ARHGAP11B, CELSR3, CNOT2, ODAD1, CNN3, CXXC5, CDK9, CPSF2, ABCA12,
CNTLN, CMTM8, DDX60, CEACAM3, CHRAC1, ATP2A1, CX3CL1, C20orf203, BCKDHB, BLOC1S4, ACBD6, ATP5PO, CNOT10, BLOC1S1, AQP3, ALDH3A2, CHD5, ABCA7, CYFIP2, DHX57, SMIM29, ADAR, CGB2, ALG2, ATM,
CEACAM5, AMOTL2, CAB39, CCDC43, ALG13, CPNE8, ADD2, COL12A1, DDAH2, ATP6V0CP3, ANTXRL, ACTR6, POU2AF3, BRSK2, ASPHD1, B2M, CHCT1, CRBN, ART4, CTDNEP1, COG8, CREBRF, COL20A1, ARFGEF3, ALKBH1,
CTNNA3, A2ML1, CTU1, ATP6V1F, BTBD8, ATG3, CLEC12B, ANKRD46, BBS5, CFL1P1, CDK5RAP3, CWC27, CBX4, COXFA4L3, CHRNA3, CCNO, ARFGEF2, CIMIP1, ARF1, ACSS2, LINC02870, AGL, ARMC12, CTRL, CBFB,
DERA, ATF7IP, CENPN, CRAT, CT45A1, ATP5ME, AACS, DDX21, CCDC42, DGCR2, DEPDC1B, CCDC85B, LINC02872, DHRS11, DECR1, ADGRE2, CASP8, ABHD13, APOL4, ACVR2B, CILP, ASAP2, ABCB8, CCDC93, CCDC69,
BRAF, ANKMY1, DCAF16, CNTN5, ACTR8, CXorf58, CLUL1, APBB2, ABT1, BTG3, CHLSN, ATP5MC1, COL8A1, AXIN1, CHEK1, ADAM8, ARL6IP1, DGCR5, ARHGEF12, CABP1, AQP7, CCDC159, AMZ1, CSRNP1, DEPDC5,
CUX1, AARSD1, ATG14, AIRIM, ALS2CL, RLIG1, BBS1, ARTN, BRME1, ANLN, ADRA2B, DENND6B, CTSC, COX18, CMPK2, ATP2A2, C3orf49, ALAD, ARMC1, CKAP4, CA1, CCDC7, CLIC4, CD1B, ABHD3,
CORO1C, DDX11L10, BCL11B, CEACAM1, C1QL3, BRCA2, CTNS, BTF3L4, CEBPE, CSNK1G3, ATP5MJ, ATAD1, ARF4, BAIAP2L1, BNIP2, CD274, SPACDR, AP1B1P1, ANTXR2, DEGS1, CR2, ABHD14A, COMMD7, COMMD6, CCDC88A,
DGAT2, AGO2, BMP4, ADSS2, DDX28, ACAA2, PGCKA1, CIMIP6, DBIL5P, CHPF, DEDD, AOC2, NDUFAF8, CATSPERG, DDX17, ACAD10, BBS10, CDC42, CDC20, CBL, BNIP1, CNOT6, CMC2, CFAP52, CARS1,
AKR1A1, DDHD2, CRK, DENND5B, CLDN5, CLDN2, IFT38, BRMS1L, BATF2, BLID, CD80, B4GALT6, LINC01621, CTNNA2, CCNF, ATE1, ADAM10, BAZ1B, CNOT3, ACBD3, DCAF15, CIDEB, CCR1, APLP2, NKAPD1,
COL2A1, ANKRD13B, CENPM, DALRD3, DEFB1, CCNB1, C11orf68, ADRA1A, CALR, CDH23, CDK11A, DHX36, CCDC74A
